negative regulation of testicular blood vessel morphogenesis
Rattus norvegicus, Gene Ontology annotations

Any process that stops, prevents, or reduces the frequency, rate or extent of blood vessel morphogenesis in the testicle.

Identifier: GO:0061369
Parent terms: is a negative regulation of blood vessel morphogenesis
Aspect: biological process
Evidence codes: ISO sequence orthology

Genes annotated directly (1):
- Wnt4 (Wnt family member 4): involved in, ISO
